Factor: TWIST1 (twist family bHLH transcription factor 1) (part 2 of 3)
Species: Homo sapiens
Database: GTRD 20.06
Method: at least one ChIP-seq meta-cluster of the factor in the promoter, -1000 to +100 bp from the transcription start site

Bound genes, continued:
ENSG00000249425, ENSG00000249495, ENSG00000249519, ENSG00000249669, ENSG00000249743, ENSG00000249846, ENSG00000249898, ENSG00000250048, ENSG00000250256, ENSG00000250282, ENSG00000250330, ENSG00000250362, ENSG00000250448, ENSG00000250519, ENSG00000250538, ENSG00000250654, ENSG00000250979, ENSG00000251151, ENSG00000251161, ENSG00000251273, ENSG00000251288, ENSG00000251298, ENSG00000251308, ENSG00000251357, ENSG00000251537,
ENSG00000251552, ENSG00000251675, ENSG00000252011, ENSG00000252139, ENSG00000252425, ENSG00000253181, ENSG00000253217, ENSG00000253242, ENSG00000253320, ENSG00000253330, ENSG00000253445, ENSG00000253552, ENSG00000253618, ENSG00000253623, ENSG00000253660, ENSG00000253669, ENSG00000253688, ENSG00000253702, ENSG00000253801, ENSG00000253819, ENSG00000253852, ENSG00000253912, ENSG00000253940, ENSG00000254131, ENSG00000254192,
ENSG00000254255, ENSG00000254336, ENSG00000254427, ENSG00000254552, ENSG00000254562, ENSG00000254732, ENSG00000254779, ENSG00000254892, ENSG00000254929, ENSG00000255027, ENSG00000255104, ENSG00000255121, ENSG00000255330, ENSG00000255439, ENSG00000255471, ENSG00000255507, ENSG00000255517, ENSG00000255921, ENSG00000255968, ENSG00000256004, ENSG00000256028, ENSG00000256083, ENSG00000256098, ENSG00000256100, ENSG00000256646,
ENSG00000256667, ENSG00000256721, ENSG00000256950, ENSG00000257097, ENSG00000257135, ENSG00000257155, ENSG00000257221, ENSG00000257252, ENSG00000257303, ENSG00000257341, ENSG00000257379, ENSG00000257488, ENSG00000257767, ENSG00000257847, ENSG00000257953, ENSG00000258086, ENSG00000258186, ENSG00000258380, ENSG00000258404, ENSG00000258503, ENSG00000258595, ENSG00000258620, ENSG00000258627, ENSG00000258653, ENSG00000258665,
ENSG00000258675, ENSG00000258691, ENSG00000258711, ENSG00000258728, ENSG00000258748, ENSG00000258790, ENSG00000258881, ENSG00000258957, ENSG00000259059, ENSG00000259088, ENSG00000259164, ENSG00000259251, ENSG00000259269, ENSG00000259348, ENSG00000259370, ENSG00000259404, ENSG00000259424, ENSG00000259450, ENSG00000259466, ENSG00000259555, ENSG00000259577, ENSG00000259591, ENSG00000259784, ENSG00000259826, ENSG00000259929,
ENSG00000259953, ENSG00000260007, ENSG00000260018, ENSG00000260338, ENSG00000260375, ENSG00000260430, ENSG00000260469, ENSG00000260498, ENSG00000260526, ENSG00000260565, ENSG00000260650, ENSG00000260678, ENSG00000260887, ENSG00000261130, ENSG00000261220, ENSG00000261459, ENSG00000261553, ENSG00000261595, ENSG00000261635, ENSG00000262097, ENSG00000262099, ENSG00000262481, ENSG00000262495, ENSG00000262651, ENSG00000262691,
ENSG00000262879, ENSG00000263020, ENSG00000263212, ENSG00000263252, ENSG00000263293, ENSG00000263370, ENSG00000263917, ENSG00000263963, ENSG00000264031, ENSG00000264057, ENSG00000264174, ENSG00000264488, ENSG00000264545, ENSG00000264772, ENSG00000264914, ENSG00000265342, ENSG00000265460, ENSG00000265815, ENSG00000266929, ENSG00000266955, ENSG00000267002, ENSG00000267125, ENSG00000267174, ENSG00000267228, ENSG00000267278,
ENSG00000267287, ENSG00000267322, ENSG00000267340, ENSG00000267416, ENSG00000267475, ENSG00000267561, ENSG00000267595, ENSG00000267653, ENSG00000267699, ENSG00000267737, ENSG00000267751, ENSG00000267858, ENSG00000267986, ENSG00000268157, ENSG00000268186, ENSG00000268364, ENSG00000268744, ENSG00000268750, ENSG00000268790, ENSG00000268858, ENSG00000268870, ENSG00000268892, ENSG00000269014, ENSG00000269388, ENSG00000269476,
ENSG00000270069, ENSG00000270761, ENSG00000270859, ENSG00000270866, ENSG00000270896, ENSG00000270982, ENSG00000271099, ENSG00000271526, ENSG00000271576, ENSG00000271714, ENSG00000271741, ENSG00000271784, ENSG00000271855, ENSG00000271959, ENSG00000272057, ENSG00000272162, ENSG00000272170, ENSG00000272172, ENSG00000272192, ENSG00000272205, ENSG00000272250, ENSG00000272273, ENSG00000272476, ENSG00000272524, ENSG00000272645,
ENSG00000272663, ENSG00000272677, ENSG00000272679, ENSG00000272752, ENSG00000272869, ENSG00000272933, ENSG00000273004, ENSG00000273015, ENSG00000273049, ENSG00000273129, ENSG00000273249, ENSG00000273297, ENSG00000273537, ENSG00000273596, ENSG00000273654, ENSG00000274265, ENSG00000274293, ENSG00000274322, ENSG00000274721, ENSG00000274760, ENSG00000275359, ENSG00000275419, ENSG00000276089, ENSG00000276107, ENSG00000276141,
ENSG00000276304, ENSG00000276673, ENSG00000277056, ENSG00000277444, ENSG00000277466, ENSG00000277496, ENSG00000277583, ENSG00000277746, ENSG00000277755, ENSG00000277830, ENSG00000277968, ENSG00000277981, ENSG00000278026, ENSG00000278144, ENSG00000278388, ENSG00000278863, ENSG00000278865, ENSG00000278918, ENSG00000278934, ENSG00000279004, ENSG00000279022, ENSG00000279069, ENSG00000279161, ENSG00000279259, ENSG00000279283,
ENSG00000279320, ENSG00000279322, ENSG00000279362, ENSG00000279422, ENSG00000279430, ENSG00000279569, ENSG00000279593, ENSG00000279683, ENSG00000279742, ENSG00000279840, ENSG00000279886, ENSG00000279901, ENSG00000279925, ENSG00000279939, ENSG00000279979, ENSG00000279993, ENSG00000280028, ENSG00000280037, ENSG00000280050, ENSG00000280053, ENSG00000280092, ENSG00000280109, ENSG00000280122, ENSG00000280177, ENSG00000280182,
ENSG00000280194, ENSG00000280211, ENSG00000280321, ENSG00000280351, ENSG00000280435, ENSG00000280440, ENSG00000280671, ENSG00000280744, ENSG00000281039, ENSG00000281126, ENSG00000281311, ENSG00000281808, ENSG00000282501, ENSG00000282527, ENSG00000282870, ENSG00000282897, ENSG00000282996, ENSG00000283156, ENSG00000283224, ENSG00000283234, ENSG00000283251, ENSG00000283299, ENSG00000283321, ENSG00000283332, ENSG00000283352,
ENSG00000283376, ENSG00000283533, ENTPD1-AS1, ENTPD6, ENTPD8, EOGT, EOLA1, EOLA1-DT, EOLA2-DT, EP400P1, EPAS1, EPB41, EPB41L2, EPB41L4A, EPB41L5, EPC1, EPC2, EPCAM, EPG5, EPGN, EPHA3, EPHA4, EPHA5, EPHA5-AS1, EPHB3,
EPM2A-DT, EPN3, EPOR, EPS15L1, EPS8L1, ERCC1, ERCC4, ERCC5, ERG, ERI2, ERMARD, ERMP1, ERP29, ERVK3-1, ESD, ESF1, ESRP2, ESRRG, ETF1, ETFDH, ETS1, ETV2, ETV3, ETV4, ETV5,
EVI5, EVL, EXD1, EXD2, EXO1, EXOC3L1, EXOC3L4, EXOC4, EXOC6B, EXOSC1, EXOSC5, EXTL1, EXTL2, EXTL3, EYA1, EYA3, EYA4, EYS, EZH1, F11R, F2RL2, F2RL3, F3, FA2H, FAABTP,
FAAP20, FABP5P3, FABP6, FADS1, FADS3, FAH, FAM107A, FAM110A, FAM110B, FAM120AOS, FAM131A, FAM131B-AS2, FAM131C, FAM13A, FAM149B1, FAM162A, FAM167A, FAM169A, FAM171B, FAM174A, FAM174A-DT, FAM187A, FAM193A, FAM204A, FAM219A,
FAM221A, FAM222A, FAM222B, FAM3A, FAM3C, FAM76A, FAM86B1, FAM86C1P, FAM86DP, FAM86HP, FAM89B, FAN1, FANCA, FAP, FAR2, FARP2, FARSA, FARSB, FASN, FASTKD2, FAT4, FAXDC2, FBF1, FBLN1, FBLN2,
FBLN5, FBXL12, FBXL13, FBXL15, FBXL17, FBXL22, FBXO10, FBXO2, FBXO25, FBXO30, FBXO31, FBXO33, FBXO42, FBXO44, FBXO8, FBXW4, FBXW7, FBXW8, FCGRT, FCSK, FDX2, FECH, FEM1C, FER1L6-AS1, FERMT1,
FERMT2, FFAR3, FGD3, FGD4, FGD6, FGF14, FGF18, FGF22, FGFR1, FGFR4, FGGY, FGL1, FHAD1, FHIP1A, FHIP1A-DT, FHIP2B, FHL1, FHL1P1, FHL2, FHL3, FHOD3, FIBCD1, FICD, FIGN, FIGNL1,
FILIP1, FIS1, FITM2, FIZ1, FKBP10, FKBP14, FKBP1A, FKBP4, FKBP9, FKRP, FLII, FLJ30679, FLJ46284, FLNB, FLNB-AS1, FLOT1, FLT3LG, FMN1, FMNL1, FMO1, FMO4, FMO5, FN1, FNDC3B, FNIP2,
FNTB, FOSB, FOSL1, FOSL2, FOXD1, FOXK2, FOXN2, FOXN4, FOXO3, FOXRED2, FPGS, FRAS1, FRG1BP, FRG1CP, FRMD3, FRMD4B, FRMD5, FRMPD1, FRRS1, FRZB, FSAF1, FSCN1, FSD2, FSIP1, FSTL4,
FTO, FUBP3, FUOM, FUZ, FXR1, FYN, FYTTD1, FZD2, FZD5, FZD9, FZR1, G6PC3, GAB1, GAB2, GABARAPL1, GABRB3, GADD45A, GADD45B, GADD45G, GAL3ST1, GALK1, GALK2, GALNS, GALNT13, GALNT14,
GALNT15, GALNT6, GALNTL5, GALT, GAN, GANAB, GAP43, GAPVD1, GARNL3, GART, GAS5, GAS6, GAS7, GASK1B-AS1, GATAD1, GATB, GBA1, GBA1LP, GBE1, GBGT1, GBP2, GBP5, GCAT, GCC2, GCFC2,
GCGR, GCK, GCLC, GCLM, GCN1, GCNT1, GDAP2, GDE1, GDF15, GDPD4, GEMIN7, GET4, GFAP, GFOD1, GFPT2, GFRA3, GFUS, GGA2, GGA3, GGCX, GGT5, GGT7, GIHCG, GINM1, GINS2,
GINS3, GINS4, GIPC1, GIT1, GJC2, GK, GLA, GLB1L, GLCCI1, GLE1, GLI1, GLMP, GLP2R, GLRX, GLRX3, GLRX5, GLS, GLT8D2, GLUD1P2, GLUD1P3, GLYR1, GMCL1, GMFB, GNA12, GNA15-DT,
GNAI2, GNAL, GNAS, GNB1, GNB2, GNB5, GNE, GNG12-AS1, GNL1, GNPAT, GNPDA1, GOLGA2, GOLGA5, GOLGA7, GOLIM4, GOLPH3L, GOT2, GPA33, GPAM, GPANK1, GPAT3, GPATCH4, GPATCH8, GPBP1L1, GPC1,
GPC5, GPCPD1, GPER1, GPHN, GPHRA, GPHRB, GPI, GPN1, GPNMB, GPR146, GPR157, GPR162, GPR180, GPR199P, GPR37L1, GPR39, GPR55, GPRC5A, GPS1, GPT, GRAMD1B, GRAMD4, GRB2, GREB1L, GREM2,
GRHL1, GRHL2, GRIK1-AS3, GRIK3, GRIN3B, GRIP1, GRN, GRPEL2, GRSF1, GSAP, GSDMA, GSDMC, GSE1, GSN, GSPT1, GSTA4, GSTO2, GSTO3P, GSTP1, GSTZ1, GTF2A1, GTF2A1-AS1, GTF2H2C, GTF2H5, GTF2I,
GTF2IP4, GTF3C2, GTF3C2-AS2, GTF3C4, GTF3C5, GUCY1A1, GULP1, GUSBP2, GUSBP5, GVQW3, GXYLT1, GYG1, GYS1, H1-0, H1-9P, H2AC6, H2AZ2, H2AZ2-DT, H2BC26, H2BC27P, H2BW1, H3-3B, H3C1, H3C6, H3P32,
H4C16, H4C4, H4C8, HACD2, HACE1, HACL1, HADHA, HADHB, HAGH, HAGHL, HAS2, HAS2-AS1, HAUS7, HBS1L, HCFC1R1, HCFC2, HCG20, HCG25, HCG9, HCP5, HCST, HDAC10, HDAC4, HDAC5, HDAC6,
HDAC7, HDAC9, HDDC2, HDDC3, HDGF, HDLBP, HEATR1, HEATR3, HEATR4, HEATR5A, HEATR5A-DT, HEBP2, HECA, HECTD3, HECTD4, HECW1, HEG1, HELZ, HEMK1, HEMK2, HERC3, HERC6, HERPUD1, HERPUD2, HERPUD2-AS1,
HES6, HGD, HHAT, HHEX, HHIP, HID1, HIF1A, HINT2, HIP1R, HIRA, HJURP, HK3, HLA-DMA, HLA-V, HLCS, HLCS-AS1, HM13, HM13-AS1, HM13-IT1, HMBOX1, HMBS, HMCES, HMCN2, HMG20A, HMG20B,
HMGA1, HMGB1, HMGCL, HMGCR, HMGN2, HMGN3, HMGN4, HMGN5, HMOX2, HNRNPA0, HNRNPA3, HNRNPA3P11, HNRNPC, HNRNPD, HNRNPDL, HNRNPF, HNRNPH2, HNRNPH3, HNRNPL, HNRNPLL, HNRNPM, HNRNPU, HNRNPUL1, HOMER2, HOOK2,
HOXA13, HOXA6, HOXB-AS1, HOXB9, HOXC10, HPCAL1, HPCAL4, HPF1, HPGD, HPN, HR, HRCT1, HRK, HROB, HS3ST3A1, HS3ST3B1, HSCB, HSD11B1L, HSD11B2, HSD17B11, HSD17B7, HSD17B8, HSD52, HSDL1, HSDL2,
HSF2BP, HSP90AA1, HSP90AB1, HSP90B1, HSPA2, HSPA2-AS1, HSPA8, HSPB1, HSPB3, HSPB6, HSPB7, HSPBP1, HSPH1, HTATSF1, HTR5A, HTT, HYAL3, HYOU1, IARS1, IBA57, IBA57-DT, ICAM2, ICE2, ICMT, ICMT-DT,
ID2, ID2-AS1, ID3, IDE, IDH1, IDH3G, IDS, IER3IP1, IFFO2, IFI27, IFI27L1, IFI35, IFI6, IFITM2, IFITM3, IFNAR2, IFRD1, IFT122, IFT140, IFT172, IFT46, IFT74-AS1, IGBP1, IGF1R, IGF2BP1,
IGF2BP2, IGF2BP3, IGFLR1, IGFN1, IGLV6-57, IGSF11, IKBKB-DT, IKBKG, IL11RA, IL13, IL17D, IL17RC, IL19, IL1R1, IL21R-AS1, IL31RA, IL40, IL4I1, IL7R, ILF2, ILK, ILKAP, IMPACT, ING3, ING5,
INHA, INHBA, INIP, INKA1, INKA2, INKA2-AS1, INPP1, INPP4B, INPP5A, INPP5J, INSIG1, INSYN1, INTS1, INTS11, INTS13, INTS6, INTS7, INTS9, INTU, IP6K2, IPMK, IPO9, IPO9-AS1, IQCK, IQCN,
IQGAP2, IQGAP3, IQSEC1, IQSEC2, IQSEC3P3, IRAG1-AS1, IRAK1BP1, IRF2BPL, IRF3, IRF6, IRGQ, ISCA1, ISCU, ISG20, ISL1, ISL1-DT, ISLR2, ISOC2, ITFG1, ITGA1, ITGA11, ITGA3, ITGA4, ITGAV, ITGB1-DT,
ITGB4, ITGB5, ITGB8, ITGBL1, ITIH4, ITM2C, ITPR2, ITPRID2, ITSN1, IVNS1ABP, JMJD1C, JMJD6, JOSD1, JPH4, JPT2, JRK, JUND, KALRN, KANK2, KANK3, KAT14, KAT2A, KAT6A, KATNB1, KAZALD1,
KAZN, KBTBD2, KBTBD3, KBTBD8, KCNAB2, KCNB1, KCND1, KCNH2, KCNH4, KCNJ2-AS1, KCNJ5-AS1, KCNK2, KCNK3, KCNN3, KCNQ1, KCNQ1OT1, KCP, KCTD10, KCTD18, KCTD3, KCTD5, KCTD6, KCTD7, KDM2A, KDM2B,
KDM4A, KDM4B, KDM4C, KDSR, KGD4, KHDC4, KHDRBS1, KHDRBS3, KHK, KIAA0319, KIAA0513, KIAA0586, KIAA1191, KIAA1328, KIAA1549, KIAA1671, KIAA1755, KIAA2012, KIAA2013, KICS2, KIF21A, KIF26A, KIF2C, KIFAP3, KIFC3,
KIRREL2, KIRREL3, KIZ, KLF13, KLF16, KLF2-DT, KLF6, KLHDC3, KLHDC4, KLHDC9, KLHL12, KLHL2, KLHL22, KLHL24, KLHL28, KLHL30, KLHL4, KLHL7, KLK1, KLRK1, KMT2C, KMT5C, KNCN, KNOP1, KPNB1,
KPNB1-DT, KRABD2, KRABD3, KREMEN1, KRT15, KRT18, KRT4, KRT42P, KRT7, KRT8, KRT80, KRTAP5-AS1, KSR1, KTN1, KXD1, KY, KYAT1, L3MBTL1, L3MBTL2, LAD1, LAMA3, LAMA4, LAMB1, LAMB3, LAMC1,
LAMP1, LAMP5, LAP3, LAPTM4A, LAPTM4B, LARP1B, LARP4, LARP7, LARS1, LASP1, LAT2, LATS2, LAX1, LBR, LBX1, LBX2, LCMT1, LCMT1-AS1, LCORL, LDAH, LDHA, LDLR, LDLRAD3, LDLRAP1, LEFTY1,
LENG8, LENG9, LETM1, LETMD1, LGALS3BP, LGALS8, LGALS8-AS1, LGMN, LGR5, LHPP, LHX9, LIFR, LIG4, LIMA1, LIMCH1, LIMD1, LIMK1, LIMK2, LIN28B, LIN37, LIN52, LIN7B, LIN9, LINC00160, LINC00189,
LINC00229, LINC00240, LINC00327, LINC00343, LINC00347, LINC00538, LINC00578, LINC00602, LINC00609, LINC00629, LINC00639, LINC00665, LINC00680, LINC00682, LINC00690, LINC00707, LINC00857, LINC00869, LINC00870, LINC00881, LINC00908, LINC00940, LINC00957, LINC01010, LINC01016,
LINC01089, LINC01102, LINC01104, LINC01108, LINC01109, LINC01111, LINC01132, LINC01139, LINC01145, LINC01192, LINC01206, LINC01227, LINC01255, LINC01264, LINC01270, LINC01271, LINC01275, LINC01322, LINC01348, LINC01350, LINC01363, LINC01409, LINC01426, LINC01431, LINC01485,
LINC01495, LINC01502, LINC01503, LINC01518, LINC01535, LINC01547, LINC01550, LINC01567, LINC01569, LINC01584, LINC01586, LINC01603, LINC01606, LINC01629, LINC01638, LINC01679, LINC01686, LINC01703, LINC01711, LINC01730, LINC01762, LINC01775, LINC01778, LINC01780, LINC01787,
LINC01815, LINC01844, LINC01886, LINC01905, LINC01944, LINC01970, LINC01972, LINC01973, LINC01978, LINC01998, LINC02015, LINC02018, LINC02026, LINC02028, LINC02044, LINC02069, LINC02098, LINC02104, LINC02112, LINC02118, LINC02226, LINC02243, LINC02265, LINC02288, LINC02331,
LINC02410, LINC02412, LINC02453, LINC02511, LINC02525, LINC02587, LINC02593, LINC02613, LINC02614, LINC02615, LINC02623, LINC02633, LINC02691, LINC02709, LINC02720, LINC02725, LINC02734, LINC02739, LINC02751, LINC02759, LINC02790, LINC02831, LINC02833, LINC02843, LINC02845,
LINC02846, LINC02851, LINC02870, LINC02872, LINC02898, LINC02901, LINC02909, LINC02941, LINC02965, LINC02971, LINC02980, LINC02983, LINC02984, LINC02985, LINC02991, LINC03009, LINC03013, LINC03016, LINC03017, LINC03041, LINC03100, LINC03146, LINC03235, LIPT2, LIPT2-AS1,
LITAF, LITATS1, LIX1, LIX1L, LLGL2, LMF1-AS1, LMNA, LMNB2, LMO4, LMO7, LNC-LBCS, LNCATV, LNCMB2, LNCOC1, LNPEP, LNX2, LOC100130018, LOC100288637, LOC100419318, LOC100420066, LOC100420540, LOC100421330, LOC100505774, LOC100505985, LOC100507250,
LOC100996437, LOC100996660, LOC101927259, LOC101927269, LOC101927608, LOC101927609, LOC101927661, LOC101927702, LOC101927845, LOC101927993, LOC101928253, LOC101928924, LOC101929494, LOC101929657, LOC102724624, LOC102724877, LOC105370103, LOC105370185, LOC105370792, LOC105370921, LOC105370947, LOC105371899, LOC105372165, LOC105372253, LOC105372295,
LOC105372435, LOC105374042, LOC105374971, LOC105375341, LOC105376060, LOC105376429, LOC105376588, LOC105377543, LOC105378482, LOC105379327, LOC105379340, LOC107984948, LOC107985020, LOC107985433, LOC107985535, LOC107986448, LOC107986749, LOC124900179, LOC124900198, LOC124900240, LOC124900256, LOC124900267, LOC124900269, LOC124900275, LOC124900316,
LOC124900414, LOC124900430, LOC124900637, LOC124900638, LOC124901122, LOC124901528, LOC124901990, LOC124902076, LOC124902280, LOC124902629, LOC124902860, LOC124903931, LOC124904048, LOC124904137, LOC124904154, LOC124904411, LOC124904522, LOC124904542, LOC124904546, LOC124904613, LOC124904631, LOC124904634, LOC124904695, LOC124904890, LOC124905258,
LOC124906209, LOC124906712, LOC124907725, LOC127814295, LOC283683, LOC317727, LOC359819, LOC388282, LOC390332, LOH12CR2, LONRF1, LOXL1, LOXL1-AS1, LOXL2-AS1, LPCAT1, LPCAT4, LPIN2, LRATD1, LRBA, LRCH1, LRFN2, LRFN4, LRIG3, LRMDA, LRP11,
LRP2BP, LRPPRC, LRR1, LRRC1, LRRC17, LRRC37A17P, LRRC37A3, LRRC37A5P, LRRC40, LRRC43, LRRC46, LRRC49, LRRC4C, LRRC71, LRRC74B, LRRC8C, LRRC8D, LRRFIP2, LRRN3, LRRN4, LRSAM1, LRTM2, LSM12, LSM14B, LSM2,
LSM3, LSM5, LSM7, LSP1, LSS, LTAP1, LTBP1, LTBP3, LUC7L2, LUC7L3, LUCAT1, LUM, LURAP1L-AS1, LUZP1, LUZP2, LVRN, LY6S-AS1, LYPD6B, LYST, LZTFL1, LZTS1, LZTS2, MAB21L2, MAB21L3, MACIR,
MAD1L1, MADCAM1, MAEA, MAF1, MAFA, MAFB, MAFG, MAFK, MAGI1, MAGI2, MAGI2-AS3, MALAT1, MALSU1, MAML1, MAML2, MAML3, MAMSTR, MAN1B1, MAN1B1-DT, MAN2A2, MAN2B2, MANBA, MAP1A, MAP1B, MAP1LC3B,
MAP2, MAP2K3, MAP2K4, MAP2K5, MAP2K6, MAP3K12, MAP3K13, MAP3K14, MAP3K2, MAP3K2-DT, MAP3K3, MAP3K6, MAP3K7, MAP3K7CL, MAP4, MAP6D1, MAP7D1, MAP9, MAPK10, MAPK12, MAPK1IP1L, MAPK8, MAPK8IP1, MAPK8IP3, MAPKBP1,
MAPRE2, MARCHF10-AS1, MARCHF11, MARCHF2, MARCHF3, MARCHF4, MARCKS, MARK2, MARK4, MARVELD1, MAST1, MAST2, MAST3, MAT2B, MATCAP2, MB, MBD2, MBD3, MBD5, MBD6, MBIP, MBLAC2, MBNL1, MBNL1-AS1, MBNL2,
MBNL3, MBOAT7, MBP, MBTPS1, MC4R, MCC, MCCC1, MCCC2, MCF2L, MCFD2, MCL1, MCM3, MCM3AP-AS1, MCM6, MCM7, MCM8-AS1, MCMBP, MCMDC2, MCPH1, MCPH1-DT, MCRIP1, MDC1, MDH1B, MDM2, MDS2,
ME1, MEA1, MECR, MED13, MED15, MED16, MED21, MED25, MED26, MED30, MED4, MEF2C, MEG3, MEGF6, MEGF8, MEIOC, MEIS2, MELTF, MELTF-AS1, MEMO1, MEMO1P4, MEOX1, MET, METAP1, METAP1D,
METAP2, Metazoa_SRP, METRNL, METTL16, METTL23, METTL25, METTL2A, METTL2B, METTL8, MFAP2, MFAP4, MFGE8, MFSD1, MFSD11, MFSD12, MFSD6, MFSD8, MGAT4B, MGAT5B, MGC16275, MGP, MGST1, MIA3, MIAT, MICAL2,
MICAL3, MICB, MICOS13, MICU1, MID1, MIDEAS, MIDN, MIEF1, MIER1, MIER3, MIGA1, MIIP, MILIP, MINCR, MINDY1, MINDY2, MINDY2-DT, MINDY3, MIR1207, MIR1245B, MIR1256, MIR1284, MIR1305, MIR150, MIR155HG,
MIR181A2HG, MIR1915, MIR1915HG, MIR199A1, MIR199A2, MIR199B, MIR210, MIR210HG, MIR22HG, MIR3142HG, MIR3154, MIR3170, MIR3180-4, MIR3180-5, MIR3188, MIR3189, MIR3190, MIR3193, MIR31HG, MIR320C1, MIR33B, MIR346, MIR3619, MIR365BHG, MIR3678,
MIR3681HG, MIR3926-2, MIR3936, MIR4307HG, MIR4428, MIR4458HG, MIR4466, MIR4470, MIR4512, MIR4515, MIR4519, MIR4521, MIR4530, MIR4669, MIR4670, MIR4672, MIR4713, MIR4733HG, MIR4799, MIR5008, MIR5087, MIR548H3, MIR548P, MIR548V, MIR5695,
MIR5696, MIR5700, MIR591, MIR6068, MIR6504, MIR6775, MIR6821, MIR6892, MIR7111, MIR762HG, MIR765, MIR7702, MIR7974, MIR8055, MIR9-3HG, MIR942, MIR99AHG, MITF, MIX23, MKI67, MKKS, MKLN1, MKLN1-AS, MKNK1, MKRN1,
MKRN3, MKS1, MLEC, MLLT1, MLLT10, MLLT3, MLYCD, MMAB, MMACHC, MMADHC, MME, MMEL1, MMP16, MMP2, MMS19, MNS1, MOB3B, MOB3C, MOB4, MOGS, MON1A, MORC2-AS1, MORF4L1, MORN1, MORN2,
MORN3, MORN5, MOSPD3, MOV10, MOV10L1, MPDU1, MPDU1-AS1, MPDZ, MPG, MPHOSPH8, MPLKIP, MPP1, MPP2, MPP4, MPP7, MPPE1, MPPED2, MPRIP, MPV17L, MPZL3, MRFAP1L1, MRGPRF, MROH6, MRPL11, MRPL14,
MRPL32, MRPL33, MRPL34, MRPL38, MRPL40, MRPL41, MRPL45, MRPL46, MRPL50, MRPL51, MRPL54, MRPL58, MRPL9, MRPS11, MRPS16, MRPS30, MRPS30-DT, MRPS31, MRPS7, MRRF, MRTFA, MSANTD3, MSC, MSC-AS1, MSH3,
MSI2, MSL2, MSMO1, MT-ATP6, MT-CO2, MT-CO3, MT-ND1, MT-ND2, MT-ND6, MT-TA, MT-TC, MT-TD, MT-TE, MT-TL1, MT-TM, MT-TN, MT-TP, MT-TQ, MT-TT, MT-TY, MT2A, MTA1, MTA2, MTA3, MTAP,
MTCL3, MTCO3P12, MTERF1, MTERF2, MTFR1, MTG1, MTG2, MTHFD1, MTHFD1L, MTHFD2, MTHFD2L, MTHFR, MTHFSD, MTIF3, MTMR1, MTMR12, MTMR2, MTMR3, MTMR7, MTNAP1, MTND1P36, MTND2P17, MTND2P33, MTR, MTREX,
MTRFR, MTSS1, MTSS2, MTTP, MTUS1, MUC4, MUS81, MVB12A, MVK, MVP, MXD3, MXI1, MXRA7, MXRA8, MYADM, MYBPC2, MYCNOS, MYG1, MYH9, MYH9-DT, MYL4, MYL6B, MYLK, MYLK3, MYMX,
MYO10, MYO18A, MYO18B, MYO19, MYO1B, MYO1B-AS1, MYO1D, MYO5B, MYO7A, MYO7B, MYOM1, MYRIP, MYT1, MYT1L, MZF1, NAA15, NAA16, NAA20, NAA25, NAA38, NAA60, NAA80, NAALAD2, NAB2, NABP1,
NABP2, NACA, NAGLU, NAIF1, NAMPT, NAMPT-AS1, NANOS1, NAP1L1, NAT9, NATD1, NAV2, NAV3, NBEA, NBEAL1, NBN, NBPF1, NBPF11, NBPF15, NBPF25P, NBPF9, NBR1, NCAM2, NCAPD2, NCAPG2, NCBP1
